Organism: Homo sapiens
Source: Harmonizome dataset DISEASES Text-mining Gene-Disease Association Evidence Scores
Set type: disease
Association: gene-disease associations from automated text-mining of biomedical literature
Measurement: association by text-mining

Genes (20):
GLA, NAGA, FUCA1, MANBA, FUCA2, PROX1, GLB1, NEU3, WT1, PDPN, HBA1, HBA2, AGA, CD34, SLC2A1, F8, CS, VIM, SELL, CTSB

Set: angiokeratoma
